# PMC2992289__F5

Organism: Homo sapiens
Source: Harmonizome dataset PFOCR Pathway Figure Associations 2024
Set type: pathway
Association: protein-pathway associations extracted from figures in published literature
Measurement: association by literature curation

KLA increases mRNA expression of genes involved in sphingolipid biosynthesis (Pathway Figure Optical Character Recognition, )

Genes (9):
SPHK2, CERK, CERS6, CERS4, CERS2, ASAH2, CERS1, CERS3, SMPD2

Study: PMC2992289
Link: https://pfocr.wikipathways.org/figures/PMC2992289__F5.html
